# InVitro_Bild06_348genes

Organism: Homo sapiens
Source: GeneSigDB
Tissue: In Vitro
Study organism: Human
Platform: affy_U133Plus2
Source paper: PMID 16273092, TableS1c1

Supplemental Table 1c. Genes that constitute pathway signatures. activated H-Ras

Genes (261):
UPP1, MALL, STAG3L3, NAV3, ULBP2, CYP1B1, SYNE3, GJB3, PPIF, PRNP, CXCL3, TNFRSF10B, MID1, IER3, LGALS8, CASP2, TGFA, FN1, HMGN3, ZBED2, LRRFIP1, SLC16A3, BCL6, TFPI2, TMTC3,
CXCL5, ARHGEF9, TUBA4A, PHLDA1, GJB5, MFAP2, ITGA2, MTCL1, SPRY4, MTPAP, ANGPTL4, TNFRSF12A, AL592284.1, CXCL2, SLC25A37, GTPBP2, PPBP, SRRM2, SLC20A1, SLC9A1, SESN2, LIF, TNRC6A, ATP2B1, ARG2,
ITPRIP, HK2, SMTN, STX1A, TTC8, MMP14, SESN3, PTHLH, RAPH1, SERPINB5, GLCCI1, H2AC6, MAST4, CASP1, NFKBIZ, TPM1, JUNB, PIK3CD, NOLC1, CD55, AHNAK2, GPAT3, TCF7L2, IRX2, IL1B,
CLCF1, TRIB1, KANK4, LHFPL2, FGFBP1, B3GNT5, SEMA4B, PPP1R15A, SFN, KMT2C, DLST, GAS1, TBX3, ODC1, RNF152, PNPLA8, ZNF273, PTX3, TOR1AIP1, LYN, B4GALT1, PALMD, BMAL2, EGR1, LRP8,
LDLR, TIA1, ZFP36, ADRB2, CYREN, MCL1, PTPRE, DUSP5, PNMA2, FGFR2, KDM7A, SH2D5, SLC2A3, CHST11, PNLIPRP3, MYDGF, MFSD2A, SAT1, FLRT3, PHLDA2, CCL20, FERMT1, SERPINB1, TMEM154, CCNL1,
PIAS1, MAP7D1, SNORD112, HBEGF, CYP2R1, DLL1, DDX17, DENND2B, XIST, SOCS1, HRAS, CD274, DUSP6, RP6-109B7.3, CSNK1D, IL13RA2, FOSL1, EREG, ADAMTS5, OXSR1, TNFRSF10A, TNRC6B, C6orf141, PHACTR4, NAMPTP1,
MDH1, MAP1LC3B, EPHA2, GK, TIMP1, NDRG1, CDCP1, RRP9, SERPINB3, DENND2C, FOXQ1, MRGPRX3, PIM1, IL11, CXCL1, GRHL2, AKAP12, ARHGAP27, LATS1, SMURF2, VANGL2, PDGFA, SLC6A15, SERPINB2, FBXO9,
ELK3, TRIM22, CALM2, CXCL8, ITPR3, ZNF608, KDM6B, NFIB, MBNL2, SDC1, TGFB2, SREK1IP1, PTGS2, COL12A1, ACOT7, HNRNPH1, RUNX1, ADAM8, BMP2, FOS, HOXC6, FLNB, GLTP, KCNN4, SACK1A,
CALU, TNS4, NT5E, PVR, LRIG3, TOB1, MED25, NIPAL1, INPP1, LRAT, TMEM45B, G0S2, EFNB1, S100A6, TSC22D1, VEGFA, MTUS1, SKP2, PI3, LRRC8C, AC004878.3, EHD1, TENT5B, KLF5, C2CD5,
DNAJC6, MAP1LC3B2, IL1A, ZNF827, DUSP1, LPAR2, CCNA1, PLAUR, CR786580.1, SAMD8, HPSE, TOP1, SDC4, KCNK1, ARHGAP25, CSNK1E, MXD1, MBOAT2, DUSP4, CAPZA1, GDF15, CYP27B1, IER2, KLF6, ZKSCAN8,
FAM110C, SEMA4C, ADAMTS15, ABCA1, COL27A1, EPHA4, MYD88, UAP1, H1-4, ELOVL7, PLXNA2
